P2 EMS synchronous division early emb WBPhenotype:0001125
Caenorhabditis elegans, WormEnrichr library Phenotypes WormBase 2018

Set type: genes associated with a phenotype

Genes (10):
- rsa-1 (Serine/threonine-protein phosphatase 2A regulatory subunit rsa-1)
- npp-1 (Nucleoporin Nup54 alpha-helical domain-containing protein)
- mex-6 (Zinc finger protein mex-6)
- rfc-3 (Replication factor C subunit 3)
- dao-5 (Nucleolar protein dao-5)
- let-99 (Protein let-99)
- cye-1 (G1/S-specific cyclin-E)
- dli-1 (Dynein light intermediate chain)
- smc-4 (Structural maintenance of chromosomes protein 4)
- cyp-31A2 (CYtochrome P450 family)
